Organism: Homo sapiens
Source: miEAA, NPInter mature

microRNAs (15):
- hsa-miR-766-3p
- hsa-miR-183-3p
- hsa-miR-423-3p
- hsa-miR-182-3p
- hsa-miR-421
- hsa-miR-193b-3p
- hsa-miR-331-3p
- hsa-miR-628-3p
- hsa-miR-3120-3p
- hsa-miR-140-3p
- hsa-miR-615-3p
- hsa-miR-29c-3p
- hsa-miR-744-3p
- hsa-miR-324-3p
- hsa-miR-516b-3p

microRNA set: AARS
